Organism: Mus musculus
Source: Gene Ontology annotations
Aspect: biological process
Evidence codes: IBA biological aspect of ancestor; IEA electronic annotation; IGI genetic interaction; IMP mutant phenotype; ISO sequence orthology

Genes annotated directly (4):
- Chrna3 (cholinergic receptor, nicotinic, alpha polypeptide 3): acts upstream of or within, IMP (occurs in autonomic ganglion) PMID:10771006; IMP (occurs in bladder) PMID:10771006 | involved in, ISO
- Chrna7 (cholinergic receptor, nicotinic, alpha polypeptide 7): involved in, ISO
- Chrnb2 (cholinergic receptor nicotinic beta 2 subunit): acts upstream of or within, IGI with Chrnb4 (occurs in bladder) PMID:10531434 | involved in, IEA
- Chrnb4 (cholinergic receptor, nicotinic, beta polypeptide 4): acts upstream of or within, IGI with Chrnb2 (occurs in bladder) PMID:10531434; IMP (occurs in autonomic ganglion) PMID:10771006; IMP (occurs in bladder) PMID:10771006 | involved in, IBA; IEA; ISO

GO term: synaptic transmission involved in micturition
The process of communication from a neuron to a smooth muscle in the bladder that contributes to the expulsion of urine from the body.
Identifier: GO:0060084
Parent terms: is a neuromuscular synaptic transmission; part of micturition
